Organism: Rattus norvegicus
Source: Gene Ontology annotations
Aspect: cellular component
Evidence codes: IBA biological aspect of ancestor; IDA direct assay; IEA electronic annotation; ISO sequence orthology; ISS sequence or structural similarity

Genes annotated directly (63):
- Akap5 (A-kinase anchoring protein 5): located in, IDA PMID:16510716
- Arpc2 (actin related protein 2/3 complex, subunit 2): located in, IDA PMID:18509026
- Baiap2 (BAR/IMD domain containing adaptor protein 2): located in, IDA PMID:24639075
- Cacna1b (calcium voltage-gated channel subunit alpha1 B): located in, IDA PMID:11353727
- Chrna7 (cholinergic receptor nicotinic alpha 7 subunit): located in, IDA PMID:12077196
- Cnih2 (cornichon family AMPA receptor auxiliary protein 2): located in, IDA PMID:19265014
- Cnih3 (cornichon family AMPA receptor auxiliary protein 3): located in, IDA PMID:19265014
- Cript (CXXC repeat containing interactor of PDZ3 domain): located in, IDA PMID:9581762
- Ctnnb1 (catenin beta 1): located in, IDA PMID:12123611
- Cttn (cortactin): located in, IDA PMID:14684878
- Cyth2 (cytohesin 2): is active in, ISO
- Dbn1 (drebrin 1): is active in, IBA | located in, IDA PMID:12878700
- Dlg3 (discs large MAGUK scaffold protein 3): located in, IDA PMID:12738960; IDA PMID:21509195
- Drd1 (dopamine receptor D1): located in, IDA PMID:16228995
- Drd4 (dopamine receptor D4): located in, IDA PMID:11902112
- Epha4 (Eph receptor A4): located in, IDA (part of hippocampal neuron) PMID:24658113
- Exoc4 (exocyst complex component 4): located in, IDA PMID:12738960
- Flna (filamin A): located in, IDA PMID:22434607
- Fubp3 (far upstream element binding protein 3): located in, IDA PMID:23121659
- Gabbr1 (gamma-aminobutyric acid type B receptor subunit 1): located in, IDA PMID:17241134
- Gper1 (G protein-coupled estrogen receptor 1): located in, IDA PMID:22919059; IDA PMID:23822769
- Gria1 (glutamate ionotropic receptor AMPA type subunit 1): located in, IDA PMID:11100149; IDA PMID:12077196; IDA PMID:19160501; IEA
- Gria2 (glutamate ionotropic receptor AMPA type subunit 2): located in, IDA PMID:10414981; IDA PMID:11007883; IDA PMID:11100149; IDA PMID:11978826; 5 more
- Gria3 (glutamate ionotropic receptor AMPA type subunit 3): located in, IDA PMID:12077196; IEA
- Grip1 (glutamate receptor interacting protein 1): located in, IDA PMID:17626212
- Grk2 (G protein-coupled receptor kinase 2): located in, IDA PMID:1403099
- Grk3 (G protein-coupled receptor kinase 3): located in, IDA PMID:1403099
- Grm4 (glutamate metabotropic receptor 4): located in, IDA PMID:11906782
- Grm5 (glutamate metabotropic receptor 5): located in, IDA PMID:18582438
- Grm7 (glutamate metabotropic receptor 7): located in, IDA PMID:12823458
- Hcn1 (hyperpolarization-activated cyclic nucleotide-gated potassium channel 1): located in, IDA PMID:17439493
- Hcn2 (hyperpolarization activated cyclic nucleotide gated potassium and sodium channel 2): located in, IDA PMID:17439493
- Homer1 (homer scaffold protein 1): located in, IDA PMID:9069287
- Hspa5 (heat shock protein family A (Hsp70) member 5): located in, IDA PMID:26088419
- Hspa8 (heat shock protein family A (Hsp70) member 8): located in, IDA PMID:11230095
- Htr2a (5-hydroxytryptamine receptor 2A): located in, IDA PMID:18622042
- Ilk (integrin-linked kinase): located in, IDA PMID:17490631
- Kcna4 (potassium voltage-gated channel subfamily A member 4): located in, IDA (part of neocortex; part of pyramidal neuron; part of hippocampal field; part of pyramidal neuron) PMID:14615029
- Kirrel1 (kirre like nephrin family adhesion molecule 1): located in, IEA; ISO
- Lpar1 (lysophosphatidic acid receptor 1): located in, IDA PMID:16638019
- Lzts1 (leucine zipper tumor suppressor 1): located in, IDA PMID:12415013
- Map1a (microtubule-associated protein 1A): located in, IDA (part of cerebellar neuron; part of dendritic branch; existence overlaps neuron development; part of cerebellar neuron; part of primary dendrite) PMID:2509111
- Map2 (microtubule-associated protein 2): located in, IDA PMID:23121659; IDA (part of Purkinje cell; part of cerebellum) PMID:3835499; ISO
- Negr1 (neuronal growth regulator 1): located in, IDA PMID:12617969
- Nlgn1 (neuroligin 1): located in, IDA PMID:22539981
- Nlgn2 (neuroligin 2): located in, IDA PMID:22539981
- Nsf (N-ethylmaleimide sensitive factor, vesicle fusing ATPase): located in, IDA PMID:1041498; IDA PMID:9697855
- Ntsr1 (neurotensin receptor 1): located in, IDA PMID:9763490
- Ntsr2 (neurotensin receptor 2): located in, IDA PMID:16564027
- Prex1 (phosphatidylinositol-3,4,5-trisphosphate-dependent Rac exchange factor 1): located in, IDA PMID:18697831
- Prkar2b (protein kinase cAMP-dependent type II regulatory subunit beta): located in, ISS (part of hippocampal neuron); IEA; ISO
- Psen1 (presenilin 1): located in, IEA; ISO
- Rgs7bp (regulator of G-protein signaling 7 binding protein): located in, IDA PMID:18248908
- Rtn4r (reticulon 4 receptor): located in, ISS; ISO
- Sez6 (seizure related 6 homolog): is active in, IBA | located in, IEA; ISO
- Slc1a1 (solute carrier family 1 member 1): located in, IDA (part of hippocampal neuron; part of CA1 field of hippocampus; part of asymmetric synapse; part of hippocampal neuron; part of CA3 field of hippocampus) PMID:10701825
- Slc1a2 (solute carrier family 1 member 2): located in, IDA PMID:11896154
- Slc8a1 (solute carrier family 8 member A1): located in, IDA PMID:17215351
- Stau2 (staufen double-stranded RNA binding protein 2): located in, IDA PMID:16418534
- Syndig1 (synapse differentiation inducing 1): located in, IDA PMID:20152115
- Whrn (whirlin): located in, IDA PMID:12641734
- Zfp804a (zinc finger protein 804A): located in, IDA (part of cerebral cortex neuron) PMID:27837918; IEA; ISO
- Zmynd8 (zinc finger, MYND-type containing 8): located in, IDA PMID:24117785

Genes annotated directly: located in, ISO (12):
App, Arhgef2, Cacna1c, Gipc1, Gsk3b, Inpp5j, Jph4, Kirrel3, Mpp2, Rgs19, Slc12a5, Syngap1

GO term: dendritic shaft
Cylindric portion of the dendrite, directly stemming from the perikaryon, and carrying the dendritic spines.
Identifier: GO:0043198
Parent terms: is a cellular anatomical structure; part of dendrite
